GO term: RNA catabolic process
Species: Escherichia coli K-12
Database: Gene Ontology annotations
Description: The chemical reactions and pathways resulting in the breakdown of RNA, ribonucleic acid, one of the two main type of nucleic acid, consisting of a long, unbranched macromolecule formed from ribonucleotides joined in 3',5'-phosphodiester linkage.
Identifier: GO:0006401
Synonyms: RNA breakdown; RNA catabolism; RNA degradation
Parent terms: is a RNA metabolic process; is a nucleic acid catabolic process
Child terms with annotated genes: mRNA catabolic process (17); rRNA catabolic process (3); tRNA decay (2); DNA replication, removal of RNA primer (1); polyadenylation-dependent RNA catabolic process (1); RNA surveillance (1)
Aspect: biological process
Evidence codes: IBA biological aspect of ancestor; IDA direct assay; IEA electronic annotation; IGI genetic interaction; IMP mutant phenotype; NAS non-traceable author statement

Genes annotated directly (9):
- yicC (putative RNase adaptor protein YicC): acts upstream of or within, IMP PMID:34210798 | involved in, IBA
- rne (ribonuclease E): acts upstream of or within, IDA PMID:8415644 | involved in, NAS PMID:29136196
- rhlB (ATP-dependent RNA helicase RhlB): acts upstream of or within, IMP PMID:15867149 | involved in, NAS PMID:29136196; IEA
- csrD (regulator of CsrB and CsrC decay): acts upstream of or within, IMP PMID:16980588
- eno (enolase): involved in, NAS PMID:29136196
- orn (oligoribonuclease): acts upstream of or within, IMP PMID:10200269
- pnp (polynucleotide phosphorylase): involved in, NAS PMID:29136196; IBA
- rna (RNase I): acts upstream of or within, IMP PMID:1091648 | involved in, IBA; IEA
- deaD (ATP-dependent RNA helicase DeaD): acts upstream of or within, IGI with rne PMID:15554978 | involved in, IEA

Genes annotated directly: involved in, IEA (4):
- yoeB (ribosome-dependent mRNA interferase toxin YoeB)
- rnb (RNase II)
- rnhA (ribonuclease HI)
- rnhB (RNase HII)

Complexes and other annotated entities (1):
- RNA degradosome: involved in, NAS PMID:29136196

Further genes annotated to more specific terms (15):
cca, chpB, csrA, hicA, mazF, nudC, pcnB, relE, rnlA, rnr, rph, rppH, rraB, yafQ, yhaV
